# diphosphate metabolic process

Organism: Bos taurus
Source: Gene Ontology annotations
Aspect: biological process
Evidence codes: IEA electronic annotation

The chemical reactions and pathways involving diphosphate, the anion or salt of diphosphoric acid.

Genes annotated directly (2):
- ANKH (ANKH inorganic pyrophosphate transport regulator): involved in, IEA
- PPA2 (inorganic pyrophosphatase 2): involved in, IEA

Identifier: GO:0071344
Synonyms: pyrophosphate metabolism
Parent terms: is a phosphorus metabolic process; is a oxoacid metabolic process
